positive regulation of amyloid precursor protein catabolic process (GO:1902993)
Mus musculus, miEAA, GO Annotations indirect mature

microRNAs (8):
mmu-let-7b-5p mmu-miR-136-5p mmu-miR-324-3p mmu-miR-3473c mmu-miR-466i-3p mmu-miR-511-3p mmu-miR-582-5p mmu-miR-669f-3p
